Organism: Danio rerio
Source: Alliance of Genome Resources disease annotations
Evidence codes: IEA electronic annotation

Associated genes (1):
- gba1 (glucosylceramidase beta 1): marker via orthology, IEA based on GBA1 (Hsa)

Disease: Netherton syndrome
A skin disease that is characterized by chronic skin inflammation, trichorrhexis invaginata, atopic dermatitis and has material basis in mutations in the SPINK5 gene resulting in reduced capacity to inhibit serine proteases expressed in the skin.
Identifier: DOID:0050474
Synonyms: Comel-Netherton syndrome; ichthyosiform erythroderma with hypotrichosis and hyper-IgE; ICHTHYOSIS LINEARIS CIRCUMFLEXA; NETH; Netherton disease; NS
Parent terms: is a autosomal recessive congenital ichthyosis; is a syndrome; is a Multiple Abnormalities
